Organism: Homo sapiens
Source: ChEA3 tissue library, prostate
Content: genes co-expressed with the factor in samples of this tissue

Co-expressed genes (300):
TRAV8-2, ADAM3B, MRPS21P7, TVP23CP2, MYF6, CDH20, TRAV26-1, CLECL1, RP11-1094M14.8, TRAJ40, LOC100421166, TRAV21, CMKLR1, RP11-87N3.6, CCL4L2, RP11-177N22.2, TRAJ51, TRAJ30, DDI1, UBA52P8, TRAV12-2, ADGRG5, CTD-3193K9.1, RP11-927P21.12, RP11-123C21.1,
RP11-411G7.2, SERPINE4P, TRAJ45, ARRDC5, RP11-417P24.1, TBX21, RP11-613C6.4, CYCSP40, MTCO2P15, DPRXP4, RP11-972L6.2, RP11-452D12.1, TRAJ37, ZMYND19P1, CCL4, RP11-627K11.3, RP11-99E15.3, KRT17P8, REREP1Y, TRDV1, IL16, RPL7AP3, CLEC9A, CCR7, RP11-2A1.1,
RP11-434C1.5, CLEC10A, IRF8, TRAJ32, DUXB, TRAV14DV4, TRAJ21, EIF4BP5, HNRNPA3P11, RP11-686D22.10, PRDX2P1, NXPH3, NDUFB8P2, EVI2B, PTTG1P1, MTND6P33, GRAPL, TRAV23DV6, RP11-493E3.1, MTND2P26, RP11-798G7.4, RP11-20I6.1, MTCO3P24, RP11-216P6.2, PLXDC1,
RP11-123C5.5, RP11-3K24.3, TRAJ18, RP11-227G15.6, ADCY4, ARHGEF15, SGCA, PTGDR, SUB1P4, MTND2P17, TRAJ11, CIAPIN1P, MTND1P24, ESRRB, RPS3P7, RP5-1163L11.2, RP11-647O20.1, CTD-2547E10.5, RP11-356I18.1, C1S, RP11-266L9.3, FBLN5, PZP, RPL35AP32, RP11-271K11.6,
CTC-421K24.1, HSBP1P1, RP11-812D23.1, RP11-71C5.2, TRAJ13, RP11-147L13.7, IGHV1OR15-1, RP11-294C11.4, TRAV9-2, RP5-867C24.1, TBC1D3P5, A2M, LCAT, PRR13P3, TRAJ12, TRAV29DV5, CCL3, NDUFB4P3, VAMP1, RHOT1P2, KLRB1, PLET1, RP11-49G2.4, CACNG1, ACTA2,
TRAJ35, ARHGAP9, RP11-271K11.5, SCGB1C1, TRAJ53, RP11-1053O12.1, TRAJ19, MGP, HNRNPA3P5, RP11-269G24.7, HMGB3P4, RP13-638C3.6, PTGER2, C1R, RP11-399E6.2, RP11-1042B17.2, ZNF423, SELPLG, RP11-330L19.2, ESAM, MYH6, COX6B1P2, GRAP, RPL39P28, MARK3P1,
RP11-573M3.3, ARF1P2, CHGA, RP11-49K24.5, SAMD11P1, FMNL3, AL355480.1, NME1P1, JAM2, RP11-210K20.6, SALL1, RHOJ, JAML, C17orf78, RP11-693N9.2, HTR1DP1, RP11-82O19.2, KCNA5, CTA-331F8.1, CMA1, RP11-17E4.1, TCF4, AC002400.1, IRAG1, WSCD2,
RP11-169K19.1, TRAV38-2DV8, SPMAP2, RAMP2, RP11-290D2.5, MMP2, IL10RA, RP11-158I9.1, TRAJ16, RP11-995C19.2, MTCO3P15, TRAJ27, KNOP1P2, ENTPD1, GLI1, HNRNPA1P29, RP11-463M16.5, RP11-927P21.8, CTD-2323K18.3, TAS2R63P, RP11-242D8.3, OR7A19P, LHFPL6, KLF17P1, ISLR,
MED28P6, RP11-465I4.3, AC084290.2, RP11-407N8.4, DCN, TAGLN, RASL12, RP11-75L1.2, RP11-242D8.2, MYOM1, AC005730.2, RP5-879K22.1, DPPA5P2, RPS12P27, GS1-531I17.2, MTND3P1, PLVAP, TPRKBP2, SPOCK2, CD4, TRAJ9, RP11-263C16.2, RP11-129G17.2, DPRXP3, SH3GL1P2,
SERPING1, RPL36AP43, POU6F1, RP11-645C24.4, TRAV16, FAM204CP, NOL4, HNRNPA1P45, NR2F2, SFRP2, ITGA7, ITGAL, THY1, EVI2A, SEC31B, RP11-325E5.4, PPIAP20, RP11-983G14.5, NLRP1, TRAV1-1, RP11-456J20.2, RP11-677M14.6, TSHR, TPM1, CACNA2D4,
RP11-567O18.1, PRH2, BBS1, LRRC37A2, CD3E, GPR183, DACT1, MMRN2, FAIM2, RP5-1073F15.1, CD3D, MAP6, RNASE6, PMP22, GZMH, NFASC, RP11-368P15.2, RP11-125F14.2, RP11-19G24.2, RP11-5N19.3, SORBS1, UBE2CP1, RP11-602M11.4, NLRC3, RP11-640N20.6,
TMEM204, RP11-708L7.7, EZH1, FIBIN, MYO16, MSRB3, TCAP, RP11-807H22.6, IKZF4, RP11-775A1.2, TRAJ17, PSTPIP1, AC006449.1, AC006449.2, PRRT2, LRRC32, RP11-417N10.3, ACCS, PUDPP2, RP11-454K7.2, P2RX1, CHCHD2P11, ATP5PBP5, STH, MAP1A

Transcription factor: MEOX1 (mesenchyme homeobox 1)
